Gene set: proliferationsurvival
Species: Homo sapiens
Database: Harmonizome dataset GeneRIF Biological Term Annotations
Set type: biological term
Association: gene-biological term associations from literature-supported statements describing functions of genes
Measurement: association by literature curation

Genes (7):
CHRAC1, CTLA4, CYP11A1, EIF3H, MIR376C, RAD21, TANC2
